Set: Gingival fibromatosis with hypertrichosis
Species: Homo sapiens
Database: Enrichr library Rare Diseases AutoRIF Gene Lists
Set type: genes associated with a disease
Resource: https://amp.pharm.mssm.edu/geneshot/

Genes (10):
ATP6V1B2, HGF, KCNH1, KCNJ2, MAP2K6, POLI, SOS1, SOX10, SOX9, SRI
